Organism: Gallus gallus
Source: Gene Ontology annotations
Aspect: biological process
Evidence codes: IBA biological aspect of ancestor; IEA electronic annotation

Genes annotated directly (5):
- ENPP1 (ectonucleotide pyrophosphatase/phosphodiesterase 1): involved in, IEA
- GCM2 (glial cells missing homolog 2): involved in, IEA
- SLC34A1 (solute carrier family 34 member 1): involved in, IBA
- SLC34A2 (solute carrier family 34 member 2): involved in, IBA; IEA
- XPR1 (xenotropic and polytropic retrovirus receptor 1): involved in, IBA; IEA

GO term: intracellular phosphate ion homeostasis
A homeostatic process involved in the maintenance of a steady state level of phosphate ions within a cell.
Identifier: GO:0030643
Synonyms: cellular phosphate ion homeostasis; intracellular Pi homeostasis
Parent terms: is a phosphate ion homeostasis; is a intracellular chemical homeostasis
